Organism: Homo sapiens
Source: miEAA, NPInter mature

microRNAs (1):
- hsa-miR-422a

microRNA set: hsa circ 0077232
